Gene list: Botulism
Species: Homo sapiens
Database: Enrichr library Rare Diseases AutoRIF Gene Lists
Set type: genes associated with a disease
Resource: https://amp.pharm.mssm.edu/geneshot/

Genes (143):
PALM, TYR, HP, EGFR, DAP, UBC, GYPA, BORA, NSF, OAT, GRP, CA11, APCS, C3, SRC, IL10, TNF, NTS, VAMP2, SV2B, KEL, C2, ADM, POLE, SNAP25,
SYT2, VAMP3, AFP, CA2, MUSK, ALB, MSC, F5, AMT, F7, F8, SKI, CAST, LCT, TRAF2, KY, RARA, NRL, OLAH, STX1A, HECTD2, HEXA, MARCO, VIP, LTB,
VCPIP1, FOS, VAMP1, ABR, EEA1, NOTO, ADK, AGA, BSN, POLI, F3, GP2, ARC, CBLIF, NUCLEOLIN, F9, AMELY, SP2, F2, MAL, ABO, SELL, COIL, PIP, STS,
CPE, DDT, NTM, BPI, MSN, EGF, BTD, CDH1, TOP2A, ESD, SYT1, CDC42, GAL, REN, RHOA, TSN, USP9X, VAMP4, VAMP5, RAC1, LARS1, AGT, SP4, CALU, MPG,
BSG, TRPV1, ADA, FH, TANK, AGER, C1D, SPMIP8, NES, DMPK, CHIA, RHO, CFP, YKT6, GALE, TOX, CR2, BOLL, GAD1, CHAD, SV2A, INVS, BAD, KIT, AFM,
FRY, RAN, ADO, SCAI, CD34, CR1, TLE5, LRP4, GPI, MARS1, SV2C, SPR, PREP, C6, CD27, CD4, APP, ACR
